# cardiofaciocutaneous syndrome 1

Organism: Rattus norvegicus
Source: Rat Genome Database disease ontology annotations
Evidence codes: ISO sequence orthology

A cardiofaciocutaneous syndrome that has material basis in heterozygous mutation in the BRAF gene on chromosome 7q34.

Genes annotated directly (2):
- Braf (B-Raf proto-oncogene, serine/threonine kinase): ISO from OMIM; ISO from ClinVar PMID:11313766
- Kras (KRAS proto-oncogene, GTPase): ISO from ClinVar PMID:17056636

Identifier: DOID:0111460
Synonyms: CFC1
Parent terms: is a autosomal dominant disease; is a cardiofaciocutaneous syndrome
